HS840T
Homo sapiens, Harmonizome dataset CCLE Cell Line Gene Mutation Profiles

disease: papilloma (Cell Line Ontology, CLO_0004149)

Set type: cell line
Association: gene-cell line associations by mutation of gene in cell line
Measurement: gene mutation by hybrid capture sequencing

Genes (76):
ADAM28 PAX3 TP63 CACNB2 VPS13B GUCY2C FGFR3 RPS6KL1 ADAM17 ITPR2 FN1 ADAMTS2 PEAK1 NR1H2 GRIA3 SIRAL2 MAP3K14 ACACA F8 CREB3L2 TRIM33 KLK7 MAPKAPK3 FEV LRRC7
EDN1 SCYL2 ARHGEF10 HDLBP CLTCL1 IRS1 BCR RBPJ NPR1 EIF4E NEK3 HNF1A TTN ILK BCL3 EPHA6 ASPH FANCC NLRP1 NCOA3 EPHB6 MAF MAP2K6 MAP2K1 CNTN6
SORL1 RASGRF1 TMEM123 ISG15 CEP43 MAML3 NOTCH2 PRKDC BRCA2 PDGFRA GRK6 FLI1 IKBKB NCAM1 VEGFC COQ8A NR2F1 MLH1 FANCI PIK3C2G TLK1 STK25 HIF1A MAPKBP1 MAP3K1
AKAP12
